Organism: Homo sapiens
Source: Harmonizome dataset DISEASES Text-mining Gene-Disease Association Evidence Scores
Set type: disease
Association: gene-disease associations from automated text-mining of biomedical literature
Measurement: association by text-mining

Genes (51):
- MATN1 (matrilin 1)
- LAX1 (lymphocyte transmembrane adaptor 1)
- COMP (cartilage oligomeric matrix protein)
- PRTN3 (proteinase 3)
- IL6R (interleukin 6 receptor)
- TNFRSF1B (TNF receptor superfamily member 1B)
- ACAN (aggrecan)
- ARSL (arylsulfatase L)
- IL1RN (interleukin 1 receptor antagonist)
- IGHA1 (immunoglobulin heavy constant alpha 1)
- CCL3L1 (C-C motif chemokine ligand 3 like 1)
- MYRF (myelin regulatory factor)
- CXCL3 (C-X-C motif chemokine ligand 3)
- NOTCH1 (notch receptor 1)
- CD79A (CD79a molecule)
- CRP (C-reactive protein)
- TNF (tumor necrosis factor)
- HSH2D (hematopoietic SH2 domain containing)
- CXCL6 (C-X-C motif chemokine ligand 6)
- EGR3 (early growth response 3)
- CCL4 (C-C motif chemokine ligand 4)
- CCL4L2 (C-C motif chemokine ligand 4 like 2)
- CCL4L1 (C-C motif chemokine ligand 4 like 1)
- TREM1 (triggering receptor expressed on myeloid cells 1)
- BMPR1A (bone morphogenetic protein receptor type 1A)
- ADAMTS3 (ADAM metallopeptidase with thrombospondin type 1 motif 3)
- SMUG1 (single-strand-selective monofunctional uracil-DNA glycosylase 1)
- ADAMTS4 (ADAM metallopeptidase with thrombospondin type 1 motif 4)
- NCOA1 (nuclear receptor coactivator 1)
- IBSP (integrin binding sialoprotein)
- PAX7 (paired box 7)
- CD4 (CD4 molecule)
- IL6 (interleukin 6)
- CXCL2 (C-X-C motif chemokine ligand 2)
- GPANK1 (G-patch domain and ankyrin repeats 1)
- CD1D (CD1d molecule)
- MMP3 (matrix metallopeptidase 3)
- ENO1 (enolase 1)
- COL2A1 (collagen type II alpha 1 chain)
- HRH2 (histamine receptor H2)
- CD52 (CD52 molecule)
- GRIN2B (glutamate ionotropic receptor NMDA type subunit 2B)
- MLX (MAX dimerization protein MLX)
- CALR (calreticulin)
- RARS1 (arginyl-tRNA synthetase 1)
- CD163 (CD163 molecule)
- CTSK (cathepsin K)
- PRRC2A (proline rich coiled-coil 2A)
- ACE (angiotensin I converting enzyme)
- MIF (macrophage migration inhibitory factor)
- CD68 (CD68 molecule)

Gene list: chondromalacia
